Organism: Homo sapiens
Source: Alliance of Genome Resources disease annotations
Evidence codes: IAGP association of genotype and phenotype

Associated genes (1):
- KIAA0586 (KIAA0586): implicated, IAGP

Disease: short-rib thoracic dysplasia 14 with polydactyly
An asphyxiating thoracic dystrophy that has material basis in homozygous mutation in the KIAA0586 gene on chromosome 14q23.
Identifier: DOID:0110096
Synonyms: SRTD14
Parent terms: is a asphyxiating thoracic dystrophy; is a autosomal recessive disease
